Relations of Homo sapiens RNF150 in curated interaction databases, through Pathway Commons

RNF150 interacts with C3orf52 (IntAct/BioGRID) [PMID 32296183]; CNN1 (IntAct/BioGRID) [PMID 28514442, 33961781]; ELAVL1 (BioGRID) [PMID 19322201]; KAT5 (IntAct) [PMID 32814053]; LMO3 (IntAct) [PMID 32814053]; MOV10 (BioGRID) [PMID 22658674]; PRKCA (IntAct) [PMID 32814053]; SETDB1 (IntAct) [PMID 32814053]; UBE2D1 (IntAct/BioGRID) [PMID 19690564]; UBE2D2 (IntAct/BioGRID) [PMID 19690564]; UBE2D3 (IntAct/BioGRID) [PMID 19690564]; UBE2D4 (IntAct/BioGRID) [PMID 19690564]; UBE2E1 (IntAct/BioGRID) [PMID 19690564]; UBE2E3 (IntAct/BioGRID) [PMID 19690564]; UBE2L3 (BioGRID) [PMID 29643511]; UBE2L6 (IntAct/BioGRID) [PMID 19690564]; UBE2U (IntAct/BioGRID) [PMID 19690564]; UBE2W (IntAct/BioGRID) [PMID 19690564]; UBE2Z (IntAct/BioGRID) [PMID 19690564]; VIRMA (BioGRID) [PMID 29507755]; YWHAG (IntAct) [PMID 32814053].